Organism: Caenorhabditis elegans
Source: WormEnrichr library Phenotypes WormBase 2018
Set type: genes associated with a phenotype

Genes (9):
- dcr-1 (Death-promoting deoxyribonuclease)
- ego-1 (RNA-directed RNA polymerase)
- eri-3 (Reverse transcriptase domain-containing protein)
- fer-1 (C2 domain-containing protein;Sperm vesicle fusion protein fer-1)
- fer-6
- mib-1 (RING-type domain-containing protein)
- spe-11 (Spermatocyte protein spe-11)
- spe-13
- spe-9 (Sperm transmembrane protein 9)

Gene set: male sperm fertilization defect WBPhenotype:0000693
